# HIPK1 (homeodomain interacting protein kinase 1)

Organism: Homo sapiens
Source: KEA3, BioGRID 2021 library
Content: binding partners from BioGRID

Interacting proteins (19):
- A2M (alpha-2-macroglobulin)
- ATP13A2 (ATPase cation transporting 13A2)
- CIT (citron rho-interacting serine/threonine kinase)
- CREBBP (CREB binding lysine acetyltransferase)
- DAXX (death domain associated protein)
- DDX54 (DEAD-box helicase 54)
- FHL3 (four and a half LIM domains 3)
- FOXP3 (forkhead box P3)
- GLUL (glutamate-ammonia ligase)
- HAX1 (HCLS1 associated protein X-1)
- NEB (nebulin)
- PARK7 (Parkinsonism associated deglycase)
- PRPF40A (pre-mRNA processing factor 40A)
- RASSF5 (Ras association domain family member 5)
- SIAH1 (siah E3 ubiquitin protein ligase 1)
- SKIL (SKI like proto-oncogene)
- TP53 (tumor protein p53)
- UBE2I (ubiquitin conjugating enzyme E2 I)
- VIRMA (vir like m6A methyltransferase associated)
